cellular response to peptidoglycan
Homo sapiens, Gene Ontology annotations

Any process that results in a change in state or activity of a cell (in terms of movement, secretion, enzyme production, gene expression, etc.) as a result of a peptidoglycan stimulus. Peptidoglycan is a bacterial cell wall macromolecule.

Identifier: GO:0071224
Parent terms: is a response to peptidoglycan; is a cellular response to molecule of bacterial origin; is a cellular response to nitrogen compound; is a cellular response to oxygen-containing compound
Aspect: biological process
Evidence codes: IDA direct assay; IEA electronic annotation; IMP mutant phenotype

Genes annotated directly (6):
- TREM2 (triggering receptor expressed on myeloid cells 2): involved in, IEA
- CAMP (cathelicidin antimicrobial peptide): involved in, IEA
- IRF5 (interferon regulatory factor 5): involved in, IDA (occurs in macrophage) PMID:22412986
- RELA (RELA proto-oncogene, NF-kB subunit): involved in, IMP PMID:24955228
- DEFB124 (defensin beta 124): involved in, IDA PMID:24955228
- NOD2 (nucleotide binding oligomerization domain containing 2): involved in, IEA
